GO term: RNA-directed RNA polymerase activity
Species: Bos taurus
Database: Gene Ontology annotations
Description: Catalysis of the reaction: nucleoside triphosphate + RNA(n) = diphosphate + RNA(n+1); uses an RNA template, i.e. the catalysis of RNA-template-directed extension of the 3'-end of an RNA strand by one nucleotide at a time.
Identifier: GO:0003968
Synonyms: RdRP activity; RNA nucleotidyltransferase (RNA-directed) activity; RNA-dependent RNA polymerase activity; RNA-dependent RNA replicase activity; RNA-directed 5'-3' RNA polymerase activity
Parent terms: is a 5'-3' RNA polymerase activity
Aspect: molecular function
Evidence codes: IEA electronic annotation

Genes annotated directly (3):
- TERT (telomerase reverse transcriptase): enables, IEA
- POLR2B (RNA polymerase II subunit B): enables, IEA
- POLR2A (RNA polymerase II subunit A): enables, IEA
